# endocytic vesicle membrane

Organism: Sus scrofa
Source: Gene Ontology annotations
Aspect: cellular component
Evidence codes: IEA electronic annotation; ISS sequence or structural similarity

The lipid bilayer surrounding an endocytic vesicle.

Genes annotated directly (4):
- RAB11FIP3 (RAB11 family interacting protein 3): located in, IEA
- RAB11A (RAB11A, member RAS oncogene family): located in, ISS; IEA
- DYNC1LI1 (dynein cytoplasmic 1 light intermediate chain 1): located in, IEA
- CSF3R (colony stimulating factor 3 receptor): located in, IEA

Further genes annotated to more specific terms (61):
- A0A8W4FLU3
- AP2A1 (adaptor related protein complex 2 subunit alpha 1)
- AP2A2 (adaptor related protein complex 2 subunit alpha 2)
- AP2B1 (adaptor related protein complex 2 subunit beta 1)
- AP2M1 (adaptor related protein complex 2 subunit mu 1)
- AP2S1 (adaptor related protein complex 2 subunit sigma 1)
- APPL2 (adaptor protein, phosphotyrosine interacting with PH domain and leucine zipper 2)
- DNAJC27 (DnaJ heat shock protein family (Hsp40) member C27)
- DNM2 (dynamin 2)
- DNM3 (dynamin 3)
- EPS15 (epidermal growth factor receptor pathway substrate 15)
- HVCN1 (hydrogen voltage gated channel 1)
- INPP5B (inositol polyphosphate-5-phosphatase B)
- K7GLN3
- LAMP1 (lysosomal associated membrane protein 1)
- LAMP2 (lysosomal associated membrane protein 2)
- LOC100513601
- LOC100626428 (BOLA class I histocompatibility antigen, alpha chain BL3-7)
- MPEG1 (macrophage expressed 1)
- OCRL (OCRL inositol polyphosphate-5-phosphatase)
- PIKFYVE (phosphoinositide kinase, FYVE-type zinc finger containing)
- PIP4P1 (phosphatidylinositol-4,5-bisphosphate 4-phosphatase 1)
- PIP4P2 (phosphatidylinositol-4,5-bisphosphate 4-phosphatase 2)
- PPP1R21 (protein phosphatase 1 regulatory subunit 21)
- RAB10 (RAB10, member RAS oncogene family)
- RAB11B (RAB11B, member RAS oncogene family)
- RAB20 (RAB20, member RAS oncogene family)
- RAB22A (RAB22A, member RAS oncogene family)
- RAB23 (RAB23, member RAS oncogene family)
- RAB29 (RAB29, member RAS oncogene family)
- RAB31 (RAB31, member RAS oncogene family)
- RAB32 (RAB32, member RAS oncogene family)
- RAB34 (RAB34, member RAS oncogene family)
- RAB38 (RAB38, member RAS oncogene family)
- RAB39A (RAB39A, member RAS oncogene family)
- RAB43 (RAB43, member RAS oncogene family)
- RAB5A (RAB5A, member RAS oncogene family)
- RAB7A (RAB7A, member RAS oncogene family)
- RAB7B (RAB7B, member RAS oncogene family)
- RAB8A (RAB8A, member RAS oncogene family)
- RAB9A (RAB9A, member RAS oncogene family)
- RAB9B (RAB9B, member RAS oncogene family)
- RILP (Rab interacting lysosomal protein)
- SLA-1
- SLA-2 (swine leukocyte antigen complex, class I, member 2)
- SLA-3 (swine leukocyte antigen complex, class I, member 3)
- SLA-6 (swine leukocyte antigen complex, class I, member 6)
- SLA-7 (swine leukocyte antigen complex, class I, member 7)
- SLA-8 (swine leukocyte antigen complex, class I, member 8)
- SLC11A1 (solute carrier family 11 member 1)
- SLC15A2 (solute carrier family 15 member 2)
- SLC18A3 (solute carrier family 18 member A3)
- SLC48A1 (solute carrier family 48 member 1)
- SLC9A9 (solute carrier family 9 member A9)
- STON2 (stonin 2)
- SYT7 (synaptotagmin 7)
- TAPBP (TAP binding protein)
- TBC1D5 (TBC1 domain family member 5)
- TCIRG1 (T cell immune regulator 1, ATPase H+ transporting V0 subunit a3)
- TLR2 (toll like receptor 2)
- TYRP1 (tyrosinase related protein 1)

Identifier: GO:0030666
Parent terms: is a cytoplasmic vesicle membrane; is a bounding membrane of organelle; part of endocytic vesicle
Child terms with annotated genes: clathrin-coated endocytic vesicle membrane (11); phagocytic vesicle membrane (51)
